Dendrobium findlayanum: curated Gene Ontology annotations
Source: UniProt-GOA
Evidence codes: IDA direct assay; ISS sequence or structural similarity

defense response to fungus (biological process, GO:0050832)
- dfa (Mannose-specific lectin): involved in, IDA PMID:19495769

positive regulation of erythrocyte aggregation (biological process, GO:0034120)
- dfa: involved in, IDA PMID:19495769

D-mannose binding (molecular function, GO:0005537)
- dfa: enables, IDA PMID:19495769

extracellular region (cellular component, GO:0005576)
- dfa: located in, ISS
